Cell type: Visceral muscle cell-2, Gut
Species: Mosquitoes
Database: singleCellBase
Papers: Heterogeneity of midgut cells and their differential responses to blood meal ingestion by the mosquito, Aedes aegypti
Tissue: Gut

Markers, PMID 33188922 (2):
actin, Myosin
